GO term: mitochondrial glycyl-tRNA aminoacylation
Species: Candida albicans SC5314
Database: Gene Ontology annotations
Description: The process of coupling glycine to glycyl-tRNA in a mitochondrion, catalyzed by glycyl-tRNA synthetase. In tRNA aminoacylation, the amino acid is first activated by linkage to AMP and then transferred to either the 2'- or the 3'-hydroxyl group of the 3'-adenosine residue of the tRNA.
Identifier: GO:0070150
Parent terms: is a glycyl-tRNA aminoacylation; is a tRNA aminoacylation for mitochondrial protein translation
Aspect: biological process
Evidence codes: IBA biological aspect of ancestor

Genes annotated directly (1):
- GRS1 (glycine--tRNA ligase): involved in, IBA
